COMPARTMENTS Curated Protein Localization Evidence Scores
Organism: Homo sapiens
Source: Harmonizome
protein subcellular localization evidence scores by manual literature curation

viral membrane: ERV3-1, ERVFRD-1, ERVW-1
  The lipid bilayer of a virion, a complete fully infectious extracellular virus particle. (Gene Ontology, GO_0036338)
elongator holoenzyme complex: ELP6, ELP5, ELP4, ELP3, ELP2, ELP1
  A heterohexameric protein complex that is involved in modification of wobble nucleosides in tRNA, and exerts direct effects on transcriptional elongation and exocytosis. The complex can associate physically with hyperphosphorylated RNA polymerase II; it contains two discrete heterotrimeric subcomplexes. (Gene Ontology, GO_0033588)
nuclear rna-directed rna polymerase complex: TENT2
  A complex required for RNAi mediated heterochromatin assembly. In S. pombe this contains RNA-directed RNA polymerase, a putative helicase and a protein containing a pap25 associated domain. (Gene Ontology, GO_0031380)
calcium- and calmodulin-dependent protein kinase complex: CAMK2D, CAMK2G, CAMK2B, CAMK1D, CAMK1G
  An enzyme complex which in eukaryotes is composed of four different chains: alpha, beta, gamma, and delta. The different isoforms assemble into homo- or heteromultimeric holoenzymes composed of 8 to 12 subunits. Catalyzes the phosphorylation of proteins to O-phosphoproteins. (Gene Ontology, GO_0005954)
early phagosome: UNC93B1, SYK, TLR7, TLR9
  A membrane-bounded intracellular vesicle as initially formed upon the ingestion of particulate material by phagocytosis. (Gene Ontology, GO_0032009)
dna topoisomerase complex (atp-hydrolyzing): TOP2A, TOP2B
  Complex that possesses DNA topoisomerase (ATP-hydrolyzing) activity. (Gene Ontology, GO_0009330)
phagocytic vesicle lumen: LTF
  The volume enclosed by the membrane of a phagocytic vesicle. (Gene Ontology, GO_0097013)
mrna cleavage and polyadenylation specificity factor complex: CSTF2, CPSF4, CPSF3, CPSF2, CPSF1, FIP1L1
  A multisubunit complex that binds to the canonical AAUAAA hexamer and to U-rich upstream sequence elements on the pre-mRNA, thereby stimulating the otherwise weakly active and nonspecific polymerase to elongate efficiently RNAs containing a poly(A) signal. (Gene Ontology, GO_0005847)
rab-protein geranylgeranyltransferase complex: CHM, RABGGTB, RABGGTA, CHML
  A heterodimeric enzyme complex, which in mammals is composed of an alpha and a beta subunit, and which associates with an accessory protein Rep (Rab escort protein). Catalyzes of the transfer of a geranyl-geranyl group from geranylgeranyl pyrophosphate to a Rab protein. (Gene Ontology, GO_0005968)
mmxd complex: MMS19, CIAO2B, ERCC2, CIAO1, SLC25A5
  A protein complex that contains the proteins MMS19, MIP18 and XPD, localizes to mitotic spindle during mitosis, and is required for proper chromosome segregation. (Gene Ontology, GO_0071817)
female germ cell nucleus: LHX8, MARCKS, COIL, AURKA, H1-8, NCAPD3
  The nucleus of the female germ cell, a reproductive cell in females. (Gene Ontology, GO_0001674)
glycogen granule: PPP1CB, PPP1CA, PCYT1A, FASN, PPP1R3D, PPP1R3B
  Cytoplasmic bead-like structures of animal cells, visible by electron microscope. Each granule is a functional unit with the biosynthesis and catabolism of glycogen being catalyzed by enzymes bound to the granule surface. (Gene Ontology, GO_0042587)
box c/d snornp complex: FBL, FBLL1, NOP58, NOP56, SNU13
  A ribonucleoprotein complex containing small nucleolar RNA of the box C/D type that can carry out ribose-2'-O-methylation of target RNAs. (Gene Ontology, GO_0031428)
nurf complex: BACC1, BPTF, HMGXB4, RBBP4, SMARCA1, SMARCA5
  An ISWI complex that contains an ATPase subunit of the ISWI family (SNF2L in mammals), a NURF301 homolog (BPTF in humans), and additional subunits, though the composition of these additional subunits varies slightly with species. NURF is involved in regulation of transcription from TRNA polymerase II promoters. (Gene Ontology, GO_0016589)
caveolar macromolecular signaling complex: CACNA1C
  A complex composed of proteins required for beta adrenergic receptor activation of protein kinase A. It includes the Cav 12. subunit of L-type calcium channel, protein kinase A regulatory subunit 2(PKAR2), adenyl cyclase, beta-adrenergic receptor, G-alpha-S, protein phosphatase 2A (PP2A) and caveolin 3 (CAV3). (Gene Ontology, GO_0002095)
integral component of cell outer membrane: SGMS2
  The component of the cell outer membrane consisting of the gene products that have some part that penetrates at least one leaflet of the membrane bilayer. This component includes gene products that are buried in the bilayer with no exposure outside the bilayer. (Gene Ontology, GO_0045203)
endoribonuclease complex: CLP1, TSEN34, TSEN2
  A protein complex which is capable of endoribonuclease activity. (Gene Ontology, GO_1902555)
dna-dependent protein kinase-dna ligase 4 complex: XRCC4, PRKDC, ATP23, LIG4
  A large protein complex which is involved in the repair of DNA double-strand breaks and, in mammals, V(D)J recombination events. It consists of the DNA-dependent protein kinase catalytic subunit (DNA-PKcs), the DNA end-binding heterodimer Ku, the nuclear phosphoprotein XRCC4 or a homolog thereof, and DNA ligase IV. (Gene Ontology, GO_0005958)
epidermal lamellar body: KLK5, KLK7, SPINK5, ABCA12
  A specialized secretory organelle found in keratinocytes and involved in the formation of an impermeable, lipid-containing membrane that serves as a water barrier and is required for correct skin barrier function. (Gene Ontology, GO_0097209)
nuclear condensin complex: NCAPD3
  A multisubunit protein complex that plays a central role in the condensation of chromosomes that remain in the nucleus. (Gene Ontology, GO_0000799)
sorting endosome: NRP1, PTPN1, KDR
  A multivesicular body surrounded by and connected with multiple tubular compartments with associated vesicles. (Gene Ontology, GO_0097443)
haptoglobin-hemoglobin complex: HP, HBB, HBA1, HBA2
  A protein complex formed by the stable binding of a haptoglobin to hemoglobin. (Gene Ontology, GO_0031838)
proton-transporting atp synthase complex, catalytic core f(1): ATP5F1C, ATP5F1B, ATP5F1D, ATP5F1A, ATP5F1E, ATP5F1EP2
  The sector of a hydrogen-transporting ATP synthase complex in which the catalytic activity resides; it comprises the catalytic core and central stalk, and is peripherally associated with a membrane, such as the plasma membrane or the mitochondrial inner membrane, when the entire ATP synthase is assembled. (Gene Ontology, GO_0045261)
myelin sheath adaxonal region: PTEN, ANXA2, PALS1, STX4, CNP
  The region of the myelin sheath nearest to the axon. (Gene Ontology, GO_0035749)
ribose phosphate diphosphokinase complex: PRPS1, PRPS2, PRPSAP1, PRPSAP2
  A protein complex having ribose phosphate diphosphokinase activity. (Gene Ontology, GO_0002189)
ipaf inflammasome complex: NLRC4, CARD17P, CASP4
  A protein complex that consists of three components, IPAF, NAIP and caspase-1, and includes among its functions the sensing of flagellin derived from Legionella pneumophila, Salmonella typhimurium, Pseudomonas aeruginosa and Shigella flexneri. (Gene Ontology, GO_0072557)
mitochondrial proton-transporting atp synthase complex, catalytic core f(1): ATP5F1C, ATP5F1B, ATP5F1D, ATP5F1E, ATP5F1EP2
  The catalytic sector of the mitochondrial hydrogen-transporting ATP synthase; it comprises the catalytic core and central stalk, and is peripherally associated with the mitochondrial inner membrane when the entire ATP synthase is assembled. (Gene Ontology, GO_0000275)
integrin alpha1-beta1 complex: ITGA1, ITGB1
  An integrin complex that comprises one alpha1 subunit and one beta1 subunit. (Gene Ontology, GO_0034665)
dihydrolipoyl dehydrogenase complex: DBT, BCKDHA, BCKDK, BCKDHB, OGDH, DLST
  A protein complex that possesses alpha-ketoglutarate dehydrogenase activity. (Gene Ontology, GO_0045240)
cortical endoplasmic reticulum: STIM1, ASPH
  A cortical network of highly dynamic tubules that are juxtaposed to the plasma membrane and undergo ring closure and tubule-branching movements. (Gene Ontology, GO_0032541)
